Organism: Homo sapiens
Source: Harmonizome dataset GO Biological Process Annotations 2023
Set type: biological process
Association: gene-biological process associations from curated gene annotations
Measurement: association by literature curation

Genes (95):
- ANKFY1 (ankyrin repeat and FYVE domain containing 1)
- ARFRP1 (ARF related protein 1)
- ARL1 (ARF like GTPase 1)
- ASB15 (ankyrin repeat and SOCS box containing 15)
- BAIAP3 (BAI1 associated protein 3)
- BET1L (Bet1 golgi vesicular membrane trafficking protein like)
- BLTP3B (bridge-like lipid transfer protein family member 3B)
- CLN5 (CLN5 lysosomal BMP synthase)
- CLTC (clathrin heavy chain)
- CLTCL1 (clathrin heavy chain like 1)
- DCTN1 (dynactin subunit 1)
- DENND2A (DENN domain containing 2A)
- DENND5A (DENN domain containing 5A)
- EHD3 (EH domain containing 3)
- ERC1 (ELKS/RAB6-interacting/CAST family member 1)
- EVI5 (ecotropic viral integration site 5)
- GBF1 (golgi brefeldin A resistant guanine nucleotide exchange factor 1)
- GCC2 (GRIP and coiled-coil domain containing 2)
- GGA1 (golgi associated, gamma adaptin ear containing, ARF binding protein 1)
- GOSR1 (golgi SNAP receptor complex member 1)
- HEATR5A (HEAT repeat containing 5A)
- HEATR5B (HEAT repeat containing 5B)
- LMAN1 (lectin, mannose binding 1)
- MAGEL2 (MAGE family member L2)
- PHETA1 (PH domain containing endocytic trafficking adaptor 1)
- PHETA2 (PH domain containing endocytic trafficking adaptor 2)
- PIKFYVE (phosphoinositide kinase, FYVE-type zinc finger containing)
- PLEKHA3 (pleckstrin homology domain containing A3)
- PLEKHJ1 (pleckstrin homology domain containing J1)
- PREPL (prolyl endopeptidase like)
- RAB29 (RAB29, member RAS oncogene family)
- RAB43 (RAB43, member RAS oncogene family)
- RAB6A (RAB6A, member RAS oncogene family)
- RAB6B (RAB6B, member RAS oncogene family)
- RAB6C (RAB6C, member RAS oncogene family)
- RAB6D (RAB6D, member RAS oncogene family)
- RAB7A (RAB7A, member RAS oncogene family)
- RAB7B (RAB7B, member RAS oncogene family)
- RAB9A (RAB9A, member RAS oncogene family)
- RAB9B (RAB9B, member RAS oncogene family)
- RBSN (rabenosyn, RAB effector)
- RCSD1 (RCSD domain containing 1)
- RGP1 (RGP1 partner of RAB6A GEF complex)
- RHOBTB3 (Rho related BTB domain containing 3)
- RIC1 (RIC1 partner of RAB6A GEF complex)
- RNF126 (ring finger protein 126)
- SGSM2 (small G protein signaling modulator 2)
- SLC66A2 (solute carrier family 66 member 2)
- SNX1 (sorting nexin 1)
- SNX12 (sorting nexin 12)
- SNX2 (sorting nexin 2)
- SNX3 (sorting nexin 3)
- SNX5 (sorting nexin 5)
- SNX6 (sorting nexin 6)
- SNX8 (sorting nexin 8)
- SPAG9 (sperm associated antigen 9)
- STX10 (syntaxin 10)
- STX16 (syntaxin 16)
- STX5 (syntaxin 5)
- STX6 (syntaxin 6)
- SURF4 (surfeit 4)
- TBC1D10A (TBC1 domain family member 10A)
- TBC1D10B (TBC1 domain family member 10B)
- TBC1D10C (TBC1 domain family member 10C)
- TBC1D14 (TBC1 domain family member 14)
- TBC1D17 (TBC1 domain family member 17)
- TBC1D23 (TBC1 domain family member 23)
- TBC1D5 (TBC1 domain family member 5)
- TMED9 (transmembrane p24 trafficking protein 9)
- TMEM87A (transmembrane protein 87A)
- TMEM87B (transmembrane protein 87B)
- TRAPPC10 (trafficking protein particle complex subunit 10)
- TRIM27 (tripartite motif containing 27)
- UBE2O (ubiquitin conjugating enzyme E2 O)
- VAMP3 (vesicle associated membrane protein 3)
- VPS26A (VPS26 retromer complex component A)
- VPS26B (VPS26 retromer complex component B)
- VPS29 (VPS29 retromer complex component)
- VPS35 (VPS35 retromer complex component)
- VPS50 (VPS50 subunit of EARP/GARPII complex)
- VPS51 (VPS51 subunit of GARP complex)
- VPS52 (VPS52 subunit of GARP complex)
- VPS53 (VPS53 subunit of GARP complex)
- VPS54 (VPS54 subunit of GARP complex)
- VTI1A (vesicle transport through interaction with t-SNAREs 1A)
- VTI1B (vesicle transport through interaction with t-SNAREs 1B)
- WASH2P (WASP family homolog 2, pseudogene)
- WASH3P (WASP family homolog 3, pseudogene)
- WASH4P (WASP family homolog 4, pseudogene)
- WASH6P (WASP family homolog 6, pseudogene)
- WASHC1 (WASH complex subunit 1)
- WASHC2A (WASH complex subunit 2A)
- WASHC2C (WASH complex subunit 2C)
- WIPF3 (WAS/WASL interacting protein family member 3)
- YKT6 (YKT6 vesicular SNARE protein)

Set: retrograde transport, endosome to Golgi
The directed movement of membrane-bounded vesicles from endosomes back to the trans-Golgi network where they are recycled for further rounds of transport. (Gene Ontology, GO_0042147)
Link: http://amigo.geneontology.org/amigo/term/GO_0042147
